Set: allSilvsDia-sil only
Species: Homo sapiens
Database: Enrichr library Enrichr Users Contributed Lists 2020
Set type: gene lists contributed by users
Resource: https://maayanlab.cloud/Enrichr

Genes (241):
ACOT7, ACTA1, ACTB, ACTN1, ACTN4, ADH5, AHCY, ALDH1A1, ANXA2, ANXA2P2, ANXA5, BANF1, C1QBP, CACYBP, CALM2, CALR, CAND1, CAP1, CAPZA1, CCT2, CCT3, CCT4, CCT6A, CCT7, CCT8,
CFL1, CKB, CLIC1, CLTC, DDX17, DDX39B, DDX5, EEF1A1, EEF1A1P5, EEF1B2, EEF1D, EEF1G, EIF3H, EIF3I, EIF4A1, EIF4A3, EIF5, EIF5A, EIF5AL1, ENO1, ERH, ETFA, EZR, FASN, FKBP3,
FKBP4, FSCN1, GART, GDI2, GLO1, GLUD1, GLUD2, GNB1, GOT2, GPI, GSR, HMGA1, HNRNPA0, HNRNPA1, HNRNPA1L2, HNRNPA1L3, HNRNPA2B1, HNRNPA3, HNRNPC, HNRNPCL1, HNRNPCL2, HNRNPCL4, HNRNPD, HNRNPDL, HNRNPF,
HNRNPH1, HNRNPK, HNRNPL, HNRNPM, HNRNPR, HNRNPU, HSP90AB1, HSP90AB3P, HSP90B1, HSP90B2P, HSPA1B, HSPA9, HSPD1, HSPE1, IDH1, IDH2, IGF2BP1, IGF2BP3, ILF3, IPO5, KHDRBS1, KHSRP, KRT18, LDHA, LGALS1,
LMNA, LMNB1, LRRC59, MATR3, MDH1, MDH2, METAP1, NACA, NAP1L1, NME1, NPM1, NQO1, NUCLEOLIN, NUDC, P4HB, PA2G4, PABPC1, PABPC3, PAICS, PCBP1, PCBP2, PCNA, PDIA3, PEBP1, PFDN2,
PFN1, PGAM1, PGAM4, PGK1, PHB2, PHGDH, PLG, PLIN3, PPIB, PPP1CC, PRDX3, PRDX4, PRDX6, PRKCSH, PSAT1, PSMA2, PSMA6, PSMB5, PSMC3, PSME1, PTBP1, PTGES3, RALY, RAN, RANBP1,
RBMX, RPL10A, RPL11, RPL12, RPL15, RPL17, RPL18, RPL21, RPL22, RPL23, RPL23A, RPL24, RPL3, RPL30, RPL32, RPL37A, RPL37AP8, RPL38, RPL4, RPL5, RPL7A, RPLP0, RPLP0P6, RPLP2, RPS10,
RPS13, RPS14, RPS16, RPS18, RPS19, RPS2, RPS23, RPS24, RPS3A, RPS7, RPS8, RPSA, RPSA2, RUVBL2, SERPINB1, SET, SETSIP, SFN, SHMT2, SLC25A5, SNRPD3, SNRPN, SNURF, SOD1, SOD2,
SPTAN1, SRP14, SSB, ST13, ST13P4, ST13P5, STIP1, STMN2, SYNCRIP, TAF15, TAGLN2, TALDO1, TCP1, TKT, TLN1, TPI1, TPT1, TPT1P8, TRIM28, TUBA1B, TUBA1C, TUBB, TUBB2A, TUBB3, TUBB4B,
TUBB6, TUFM, TXN, UBB, VCL, VCP, VDAC1, VDAC2, VIM, XRCC5, XRCC6, YBX1, YWHAE, YWHAG, YWHAH, YWHAQ
